Organism: Homo sapiens
Source: miEAA, miRPathDB GO Biological process mature

microRNAs (20):
hsa-let-7b-5p, hsa-miR-100-5p, hsa-miR-106b-3p, hsa-miR-125a-5p, hsa-miR-125b-5p, hsa-miR-184, hsa-miR-196b-5p, hsa-miR-199a-3p, hsa-miR-206, hsa-miR-210-3p, hsa-miR-23a-3p, hsa-miR-324-5p, hsa-miR-339-3p, hsa-miR-34a-3p, hsa-miR-34a-5p, hsa-miR-425-3p, hsa-miR-615-3p, hsa-miR-744-5p, hsa-miR-92a-3p, hsa-miR-99a-5p

microRNA set: generation of precursor metabolites and energy
